centromere clustering
Saccharomyces cerevisiae S288C, Gene Ontology annotations

The process by which centromeres/kinetochores become localized to clusters.

Identifier: GO:0098653
Synonyms: kinetochore clustering
Parent terms: is a chromosome localization; is a centromere localization
Aspect: biological process
Evidence codes: IDA direct assay; IGI genetic interaction; IMP mutant phenotype

Genes annotated directly (7):
- CIN8 (kinesin motor protein CIN8): acts upstream of or within, IGI with KIP1 (part of mitotic metaphase) PMID:16533946; IMP (part of mitotic metaphase) PMID:16533946
- DAM1 (Dam1p): involved in, IDA PMID:30903360
- KIP1 (Kip1p): acts upstream of or within, IGI with CIN8 (part of mitotic metaphase) PMID:16533946
- MPS1 (serine/threonine/tyrosine protein kinase MPS1): involved in, IMP PMID:42461244
- SLK19 (Slk19p): acts upstream of or within, IMP PMID:42461244 | involved in, IMP PMID:23283988; IDA PMID:30903360
- SPC24 (kinetochore-associated Ndc80 complex subunit SPC24): involved in, IMP PMID:11179222
- SPC25 (kinetochore-associated Ndc80 complex subunit SPC25): involved in, IMP PMID:11179222
